Organism: Homo sapiens
Source: DISEASES (Jensen lab), knowledge channel; confidence from 1 to 5

Genes annotated directly (1):
- PNP (purine nucleoside phosphorylase): confidence 5, MedlinePlus

Term: ICD10:D815
